Organism: Macaca mulatta
Source: Gene Ontology annotations
Aspect: biological process
Evidence codes: IEA electronic annotation

Genes annotated directly (1):
- MAPK13 (mitogen-activated protein kinase 13): involved in, IEA

GO term: cellular response to sorbitol
Any process that results in a change in state or activity of a cell (in terms of movement, secretion, enzyme production, gene expression, etc.) as a result of a sorbitol stimulus.
Identifier: GO:0072709
Synonyms: cellular response to glucitol
Parent terms: is a cellular response to carbohydrate stimulus; is a response to sorbitol
